Organism: Caenorhabditis elegans
Source: WormEnrichr library GO Biological Process 2018
Set type: genes annotated to a Gene Ontology biological process

Genes (10):
ebax-1, efn-4, hst-2, lad-2, mab-20, plx-1, plx-2, sup-17, ttx-3, vab-1

Gene list: regulation of cellular component movement (GO:0051270)
